Organism: Mus musculus
Source: miEAA, miRTarBase mature

microRNAs (3):
mmu-miR-30e-5p, mmu-miR-301b-3p, mmu-miR-297a-5p

microRNA set: Slc39a10
